Gene list: BL1828 (RCN1)
Species: Homo sapiens
Database: Harmonizome dataset NURSA Protein Complexes
Set type: protein complex
Association: protein-protein complex associations by identification of protein in complex recovered using IP-MS
Measurement: protein complex by immuno-precipitation followed by mass spectrometry

Genes (129):
- PCNT (pericentrin)
- BABAM2 (BRISC and BRCA1 A complex member 2)
- ZC3H18 (zinc finger CCCH-type containing 18)
- TMSB4XP8 (TMSB4X pseudogene 8)
- IQGAP1 (IQ motif containing GTPase activating protein 1)
- TUBA1C (tubulin alpha 1c)
- BRCC3 (BRCA1/BRCA2-containing complex subunit 3)
- TJP2 (tight junction protein 2)
- TJP1 (tight junction protein 1)
- RPLP0 (ribosomal protein lateral stalk subunit P0)
- HNRNPD (heterogeneous nuclear ribonucleoprotein D)
- DIAPH1 (diaphanous related formin 1)
- RCN1 (reticulocalbin 1)
- PLOD3 (procollagen-lysine,2-oxoglutarate 5-dioxygenase 3)
- NDRG1 (N-myc downstream regulated 1)
- HSPA9 (heat shock protein family A (Hsp70) member 9)
- UIMC1 (ubiquitin interaction motif containing 1)
- SF3B1 (splicing factor 3b subunit 1)
- SUMF2 (sulfatase modifying factor 2)
- MAGED2 (MAGE family member D2)
- EPB41L2 (erythrocyte membrane protein band 4.1 like 2)
- SF3B2 (splicing factor 3b subunit 2)
- EWSR1 (EWS RNA binding protein 1)
- PRRC2A (proline rich coiled-coil 2A)
- BABAM1 (BRISC and BRCA1 A complex member 1)
- AKAP13 (A-kinase anchoring protein 13)
- APPL1 (adaptor protein, phosphotyrosine interacting with PH domain and leucine zipper 1)
- CLASP2 (cytoplasmic linker associated protein 2)
- GCN1 (GCN1 activator of EIF2AK4)
- HNRNPM (heterogeneous nuclear ribonucleoprotein M)
- RPS3 (ribosomal protein S3)
- RPS28 (ribosomal protein S28)
- PDS5A (PDS5 cohesin associated factor A)
- ATAD5 (ATPase family AAA domain containing 5)
- MAP2K1 (mitogen-activated protein kinase kinase 1)
- PCBP3 (poly(rC) binding protein 3)
- EHMT2 (euchromatic histone lysine methyltransferase 2)
- PUM1 (pumilio RNA binding family member 1)
- CCDC88A (coiled-coil and HOOK domain protein 88A)
- HNRNPF (heterogeneous nuclear ribonucleoprotein F)
- FIP1L1 (factor interacting with PAPOLA and CPSF1)
- GIGYF2 (GRB10 interacting GYF protein 2)
- TLE3 (TLE family member 3, transcriptional corepressor)
- COLGALT1 (collagen beta(1-O)galactosyltransferase 1)
- DNTTIP2 (deoxynucleotidyltransferase terminal interacting protein 2)
- LRRFIP1 (LRR binding FLII interacting protein 1)
- DNAJA1 (DnaJ heat shock protein family (Hsp40) member A1)
- ZNF148 (zinc finger protein 148)
- CKAP5 (cytoskeleton associated protein 5)
- DDX17 (DEAD-box helicase 17)
- GATAD2B (GATA zinc finger domain containing 2B)
- KIF20A (kinesin family member 20A)
- HNRNPH3 (heterogeneous nuclear ribonucleoprotein H3)
- PCBP1 (poly(rC) binding protein 1)
- MAD1L1 (mitotic arrest deficient 1 like 1)
- CAPZB (capping actin protein of muscle Z-line subunit beta)
- TUBB4B (tubulin beta 4B class IVb)
- RPS20 (ribosomal protein S20)
- EMSY (EMSY transcriptional repressor, BRCA2 interacting)
- RACGAP1 (Rac GTPase activating protein 1)
- MTUS1 (microtubule associated scaffold protein 1)
- INTS1 (integrator complex subunit 1)
- RPLP2 (ribosomal protein lateral stalk subunit P2)
- ANXA2 (annexin A2)
- RBMXL1 (RBMX like 1)
- UBA52 (ubiquitin A-52 residue ribosomal protein fusion product 1)
- SMC3 (structural maintenance of chromosomes 3)
- TRIM28 (tripartite motif containing 28)
- EIF4A2 (eukaryotic translation initiation factor 4A2)
- ARHGEF2 (Rho/Rac guanine nucleotide exchange factor 2)
- EEF1G (eukaryotic translation elongation factor 1 gamma)
- CDK5RAP2 (CDK5 regulatory subunit associated protein 2)
- HCFC1 (host cell factor C1)
- LMNA (lamin A/C)
- EPRS1 (glutamyl-prolyl-tRNA synthetase 1)
- HSP90AB1 (heat shock protein 90 alpha family class B member 1)
- GTF2I (general transcription factor IIi)
- GOLGA1 (golgin A1)
- HSP90B1 (heat shock protein 90 beta family member 1)
- MAP7 (microtubule associated protein 7)
- SMC1A (structural maintenance of chromosomes 1A)
- RPS8 (ribosomal protein S8)
- LMO7 (LIM domain 7)
- CBX8 (chromobox 8)
- HNRNPA2B1 (heterogeneous nuclear ribonucleoprotein A2/B1)
- PLOD1 (procollagen-lysine,2-oxoglutarate 5-dioxygenase 1)
- CLASP1 (cytoplasmic linker associated protein 1)
- DDX3X (DEAD-box helicase 3 X-linked)
- EEF1D (eukaryotic translation elongation factor 1 delta)
- TCOF1 (treacle ribosome biogenesis factor 1)
- RPA2 (replication protein A2)
- DOCK7 (dedicator of cytokinesis 7)
- HSPB1 (heat shock protein family B (small) member 1)
- TAGLN3 (transgelin 3)
- NUMA1 (nuclear mitotic apparatus protein 1)
- HNRNPAB (heterogeneous nuclear ribonucleoprotein A/B)
- TARDBP (TAR DNA binding protein)
- PDCD6IP (programmed cell death 6 interacting protein)
- HSPA5 (heat shock protein family A (Hsp70) member 5)
- HSPA8 (heat shock protein family A (Hsp70) member 8)
- DCPS (decapping enzyme, scavenger)
- SNAP29 (synaptosome associated protein 29)
- ABRAXAS2 (abraxas 2, BRISC complex subunit)
- VIM (vimentin)
- HNRNPA1 (heterogeneous nuclear ribonucleoprotein A1)
- POLDIP3 (DNA polymerase delta interacting protein 3)
- CEP170 (centrosomal protein 170)
- SMARCA4 (SWI/SNF related BAF chromatin remodeling complex subunit ATPase 4)
- NONO (non-POU domain containing octamer binding)
- CHTOP (chromatin target of PRMT1)
- HNRNPU (heterogeneous nuclear ribonucleoprotein U)
- EHMT1 (euchromatic histone lysine methyltransferase 1)
- ILF2 (interleukin enhancer binding factor 2)
- P4HA1 (prolyl 4-hydroxylase subunit alpha 1)
- H2BC21 (H2B clustered histone 21)
- FYTTD1 (forty-two-three domain containing 1)
- AHNAK2 (AHNAK nucleoprotein 2)
- HYOU1 (hypoxia up-regulated 1)
- SMARCA5 (SNF2 related chromatin remodeling ATPase 5)
- AIP (AHR interacting HSP90 co-chaperone)
- MAP7D3 (MAP7 domain containing 3)
- PATL1 (PAT1 homolog 1, processing body mRNA decay factor)
- H1-2 (H1.2 linker histone, cluster member)
- MAP3K5 (mitogen-activated protein kinase kinase kinase 5)
- TOP2A (DNA topoisomerase II alpha)
- TUBB3 (tubulin beta 3 class III)
- CCAR2 (cell cycle and apoptosis regulator 2)
- ACTG1 (actin gamma 1)
- HNRNPK (heterogeneous nuclear ribonucleoprotein K)
